Organism: Mus musculus
Source: Mouse Genome Informatics, Mammalian Phenotype annotations of single-gene genotypes

Genes whose perturbation gives this phenotype (3):
- Six1 (sine oculis-related homeobox 1): Six1<tm1Mair>/Six1<tm1Mair> PMID:12834866
- Tcof1 (treacle ribosome biogenesis factor 1): Tcof1<tm1Mjd>/Tcof1<+> PMID:16938878
- Gsc (goosecoid homeobox): Gsc<tm1Bhr>/Gsc<tm1Bhr> PMID:7555726

Phenotype: absent turbinates
absence of the small curved bones that extend horizontally along the lateral wall of the nasal passage
Identifier: MP:0004873
Synonyms: absent nasal conchae
Parent terms: is a abnormal turbinate morphology; is a decreased facial bone number
